pyrimidine nucleobase catabolic process
Arabidopsis thaliana, Gene Ontology annotations

The chemical reactions and pathways resulting in the breakdown of pyrimidine nucleobases, 1,3-diazine, organic nitrogenous bases.

Identifier: GO:0006208
Synonyms: pyrimidine base breakdown; pyrimidine base catabolic process; pyrimidine base catabolism; pyrimidine base degradation
Parent terms: is a pyrimidine nucleobase metabolic process; is a nucleobase catabolic process; is a pyrimidine-containing compound catabolic process
Child terms with annotated genes: thymine catabolic process (2); uracil catabolic process (3)
Aspect: biological process
Evidence codes: IBA biological aspect of ancestor; IEA electronic annotation

Genes annotated directly (1):
- PYD2 (pyrimidine 2): involved in, IBA; IEA

Further genes annotated to more specific terms (3):
- ALDH6B2 (aldehyde dehydrogenase 6B2)
- PYD1 (pyrimidine 1)
- BETA-UP (beta-ureidopropionase)
